regulation of protein import
Homo sapiens, Gene Ontology annotations

Any process that modulates the frequency, rate or extent of protein import.

Identifier: GO:1904589
Synonyms: regulation of protein uptake
Parent terms: is a regulation of protein transport
Regulates: regulates protein import
Child terms with annotated genes: positive regulation of protein import (1)
Aspect: biological process
Evidence codes: TAS traceable author statement

Genes annotated directly (1):
- HSPA8 (heat shock protein family A (Hsp70) member 8): involved in, TAS (part of chaperone-mediated autophagy; has end location lysosome) PMID:20176123

Further genes annotated to more specific terms (1):
APP
